Organism: Homo sapiens
Source: Probes & Drugs

Targets (24):
- PDE1A (phosphodiesterase 1A): biochemical pActivity 4.68
- PTGS1 (prostaglandin-endoperoxide synthase 1): biochemical pActivity 4.3
- TGR: biochemical pActivity 4.35
- TBXAS1 (thromboxane A synthase 1): biochemical pActivity 5.24
- TSHR (thyroid stimulating hormone receptor): biochemical pActivity 4.6
- HSD17B10 (hydroxysteroid 17-beta dehydrogenase 10): biochemical pActivity 4.5
- PDE4C (phosphodiesterase 4C): biochemical pActivity 5.05
- CYP1A2 (cytochrome P450 family 1 subfamily A member 2): biochemical pActivity 6.4
- CYP3A4 (cytochrome P450 family 3 subfamily A member 4): biochemical pActivity 5.8
- PDE4A (phosphodiesterase 4A): biochemical pActivity 5.05
- CLK4 (CDC like kinase 4): biochemical pActivity 5.15
- LMNA (lamin A/C): biochemical pActivity 4.75
- PDE1B (phosphodiesterase 1B): biochemical pActivity 4.68
- PTGS2 (prostaglandin-endoperoxide synthase 2): biochemical pActivity 4.3
- PDE5A (phosphodiesterase 5A): biochemical pActivity 6.35
- CYP2D6 (cytochrome P450 family 2 subfamily D member 6 (gene/pseudogene)): biochemical pActivity 4.8
- PDE4B (phosphodiesterase 4B): biochemical pActivity 5.05
- CYP2C19 (cytochrome P450 family 2 subfamily C member 19): biochemical pActivity 4.8
- GBA1 (glucosylceramidase beta 1): biochemical pActivity 5.24
- PDE4D (phosphodiesterase 4D): biochemical pActivity 5.05
- TP53 (tumor protein p53): biochemical pActivity 4.6
- MAPK1 (mitogen-activated protein kinase 1): biochemical pActivity 6.1
- ALDH1A1 (aldehyde dehydrogenase 1 family member A1): biochemical pActivity 4.55
- PDE2A (phosphodiesterase 2A): biochemical pActivity 4.72

Compound: WAY-639760
